# nonsyndromic congenital nail disorder 1

Organism: Homo sapiens
Source: Alliance of Genome Resources disease annotations
Evidence codes: IAGP association of genotype and phenotype

A nonsyndromic congenital nail disorder that is characterized by excessive longitudinal striations and numerous superficial pits on the nails, which have a distinctive rough, sand paper-like appearance.

Associated genes (1):
- FZD6 (frizzled class receptor 6): implicated, IAGP

Identifier: DOID:0080079
Synonyms: claw-shaped nails; ISOLATED NAIL ANOMALY; isolated onychodystrophy totalis; NDNC10; nonsyndromic congenital nail disorder 10; twenty-nail dystrophy
Parent terms: is a autosomal dominant disease; is a nonsyndromic congenital nail disorder
